# GO0005774 vacuolar membrane

Organism: Homo sapiens
Source: miEAA, miRWalk GO mature

microRNAs (14):
hsa-miR-1-3p, hsa-miR-15a-5p, hsa-miR-128-3p, hsa-miR-32-5p, hsa-miR-340-5p, hsa-miR-19a-3p, hsa-miR-124-3p, hsa-miR-421, hsa-miR-34a-5p, hsa-miR-455-3p, hsa-miR-1226-5p, hsa-miR-19b-3p, hsa-miR-155-5p, hsa-miR-26b-5p
